# sno(s)RNA 3'-end processing

Organism: Homo sapiens
Source: Harmonizome dataset GO Biological Process Annotations 2025
Set type: biological process
Association: gene-biological process associations from curated gene annotations
Measurement: association by literature curation

Genes (12):
DKC1, EXOSC10, EXOSC2, EXOSC3, EXOSC4, EXOSC5, EXOSC6, FBL, FBLL1, LARP7, PARN, TENT4B

Link: http://amigo.geneontology.org/amigo/term/GO:0031126
